Bosutinib
Homo sapiens, KEA3, KinomeScan library

Content: kinases bound by a drug in KINOMEscan assays

Kinases bound (27):
- FRK (fyn related Src family tyrosine kinase)
- HCK (HCK proto-oncogene, Src family tyrosine kinase)
- EPHA3 (EPH receptor A3)
- GAK (cyclin G associated kinase)
- EPHB2 (EPH receptor B2)
- M4K3
- EPHA8 (EPH receptor A8)
- BTK (Bruton tyrosine kinase)
- LCK (LCK proto-oncogene, Src family tyrosine kinase)
- SRC (SRC proto-oncogene, non-receptor tyrosine kinase)
- ERBB3 (erb-b2 receptor tyrosine kinase 3)
- MAP4K5 (mitogen-activated protein kinase kinase kinase kinase 5)
- BLK (BLK proto-oncogene, Src family tyrosine kinase)
- ABL1 (ABL proto-oncogene 1, non-receptor tyrosine kinase)
- MP2K5
- STK10 (serine/threonine kinase 10)
- STK35 (serine/threonine kinase 35)
- ABL2 (ABL proto-oncogene 2, non-receptor tyrosine kinase)
- MAP4K4 (mitogen-activated protein kinase kinase kinase kinase 4)
- EPHB4 (EPH receptor B4)
- MINK1 (misshapen like kinase 1)
- SLK (STE20 like kinase)
- FGR (FGR proto-oncogene, Src family tyrosine kinase)
- MAP4K2 (mitogen-activated protein kinase kinase kinase kinase 2)
- LYN (LYN proto-oncogene, Src family tyrosine kinase)
- MP2K2
- YES1 (YES proto-oncogene 1, Src family tyrosine kinase)
